Transcription factor: PKNOX2 (PBX/knotted 1 homeobox 2)
Organism: Homo sapiens
Source: ChEA3, GTEx co-expression library
Content: the 300 genes whose expression follows the factor's most closely across GTEx samples

Co-expressed genes (300):
UBE2QL1, PPP1R3F, AMIGO1, NEURL1, IQSEC2, SCN1B, NGRN, HECW1, LINC01963, EEF1A2, MAPT, R3HDM1, GABBR2, RIMS3, RBFOX1, CABP1, PLEKHM2, SYN1, DBNDD1, EIF4E1B, OLFM1, MIR124-2HG, ATP6V0A1, NPM2, SNCB,
MAPRE3, NUDCD3, TTC7B, LRFN2, HCN1, RAB3A, AAK1, PACSIN1, HOMER1, CD99L2, FAM163B, RNF157, DAGLA, SULT4A1, BMERB1, STX1A, RPH3A, RPS6KL1, MGAT5B, PRKAR1B, COL26A1, PI4KA, CACNB1, GDAP1L1, LINGO1,
DNM1, DLGAP1, POU6F1, SLC6A17, ADCY1, PFN2, KIAA1549L, KIF1B, BCL7A, KCNC4, UNC5A, ADCY2, ATCAY, RAB6B, SCAMP5, PRKCE, NOVA2, KCNS1, PGBD5, CDK16, DOCK3, KIF5A, PPP3CB, CCK, FAM171A2,
KLC2, CAMTA2, CCDC184, CAMK2A, PELI3, BRSK1, AGAP3, GNG3, NKIRAS1, LRRTM4, GRIN1, DOK5, KCNV1, SNPH, SV2B, LINC01007, TBR1, SVOP, SLC17A7, ARHGAP44, SYT3, ZNF25, STAU2, B4GALNT1, C11orf87,
MAP1A, CLEC2L, VSNL1, NRSN2, RIMKLA, ABHD14A, VAMP2, ADGRA1, SYT13, SYP, TLE5, GGT7, MYPOP, KIF3C, GRIN2A, BSN, KCNA2, CHST10, ATRNL1, PHF24, CLCN4, GPRASP3, DOC2A, OLFM3, DGKZ,
MOAP1, FAIM2, KCNT1, PRRT1, WSB2, DPF1, AGBL4, SEPTIN3, C1orf216, BTBD8, CEND1, CBLN2, SCN3B, MAPK9, KIF1A, MLLT11, TMEM108, CHST1, APBB1, ANKRD46, STMN3, WASF2, TSPYL1, KCNQ5, USP11,
TMEM59L, LINC00507, GNAI3, STOML1, FBXO41, TAGLN3, ZFYVE9, FAM120A2P, GPR162, AQR, POMGNT2, KCNC2, UBE2O, DLGAP1-AS4, SLC8A3, MAPK10, RNF208, PDZD4, RAB15, GAP43, SBK1, KLHL22, BRINP1, HAPLN4, TERF2,
IRGQ, CSMD1, FAM81A, PGM2L1, GABRA1, ANK2, DUSP26, CACNG7, SYT1, TSPOAP1, MEF2C, YWHAG, SOBP, ATP2B2, CDH10, RTN1, SV2A, RGS4, USP22, ZDHHC22, HSD11B1L, FRS3, PNMA8B, NLK, PKNOX2-AS1,
STX1B, SLITRK5, ADGRB2, HNRNPF, MAPK8IP2, MAP3K10, WDR7, SLC4A10, CA11, TTC9B, ELAVL4, CACNG3, ARHGDIG, KCNH3, AP4S1, SNRNP25, AKAP6, KNDC1, KCNIP4, CASKIN1, ACTL6B, MPPED1, ZNF853, LINC01361, HSDL1,
BRINP2, BEND5, TTBK1, CDIP1, SCN2B, C2CD4C, MCHR2, CREG2, GPRASP2, SMARCD3, FAM219A, STK25, ST3GAL3, DLG4, ERC2, CELF4, APBA2, HPCAL4, SYNGR1, PTPRT, MEGF8, CHRNB2, CALM1, SEPTIN5, GDI1,
CAMK2N1, CHN1, RTN2, DDN, PTPRD-DT, HIVEP2, CDK5R1, KLC1, YWHAH, UNC13A, B3GALT1, RUNDC3A, TMEM132D, GPRIN1, BEX5, REEP2, GABRG2, OPCML, FRMPD4, ABHD8, FBXL17, TBC1D24, SYN2, ENC1, ACTL6A,
SCAI, KCNJ4, ANKRD24, CLSTN1, NRGN, TECTA, IQSEC3, JPH3, TAFA1, KCTD16, HTR5A, SEMA4F, ELF1, GNRHR2, NEURL4, ATP2B3, ZMAT4, SOHLH1, NAP1L2, SNAP91, CACNA2D3, ADGRB3, PNMA6A, CALM3, CRMP1
